# nuclear telomere cap complex

Organism: Dictyostelium discoideum
Source: Gene Ontology annotations
Aspect: cellular component
Evidence codes: IBA biological aspect of ancestor

A complex of DNA and protein located at the end of a linear chromosome in the nucleus that protects and stabilizes a linear chromosome.

Genes annotated directly (1):
- DDB_G0286375 (hypothetical protein): part of, IBA

Further genes annotated to more specific terms (2):
DDB_G0288913, DDB_G0279501

Identifier: GO:0000783
Parent terms: is a telomere cap complex; is a nuclear protein-containing complex
Child terms with annotated genes: CST complex (2)
